# Urinary Incontinence, Stress

Organism: Homo sapiens
Source: Rat Genome Database disease ontology annotations
Evidence codes: IAGP association of genotype and phenotype; ISO sequence orthology

Involuntary discharge of URINE as a result of physical activities that increase abdominal pressure on the URINARY BLADDER without detrusor contraction or overdistended bladder. The subtypes are classified by the degree of leakage, descent and opening of the bladder neck and URETHRA without bladder contraction, and sphincter deficiency.

Genes annotated directly (2):
- ELN (elastin): ISO PMID:19878076
- LOXL1 (lysyl oxidase like 1): IAGP PMID:22765198

Further genes annotated to more specific terms (1):
RGS2

Identifier: DOID:9001330
Parent terms: is a Urinary Incontinence
Child terms with annotated genes: female stress incontinence (1)
